Organism: Homo sapiens
Source: ChEA3 tissue library, all tissues
Content: genes co-expressed with the factor in samples of this tissue

Co-expressed genes (300):
NANOG, L1TD1, TERF1, USP44, ZFP42, EIF4E, NAE1, SRSF3, ZNF121, SMC3, IDH1, MSH2, NR6A1, HELLS, ZNF281, CRIPTO, SINHCAF, CXADR, MORF4L1, CRIPTO3, ELOVL6, RP11-392A14.9, SKIL, SRP9, RASL11B,
TET1, POLR3G, DNMT3A, MRPL42, TRIM59, ZNF286A, DNAJA2, BARD1, ABHD12B, ANKRD18CP, ENAH, PTBP2, SLC7A3, ACAT2, C18orf54, KPNA2, DCP2, SRSF10, LSM12, NANOGP8, AASS, UGP2, ZNF826P, NLGN4X, H2AZ1,
ZNF714, ZNF730, RP11-525G12.1, SGO2, UBE2N, ESCO2, ZNF195, BCAT1, DDIAS, PSIP1, SUMO1, RP11-240B13.2, BLM, TP53BP1, PHC1, G2E3, ZNF732, CD24, NASP, SNRPN, ZNF738, CBX5, LDHB, AK4, HMGB1,
MMS22L, NUP107, BAG4, NCAPG, AC022182.2, ORC3, SLC39A10, PSMA3, DCAF13, HAUS1, RO60, CHEK1, GTF2E1, DEPDC1B, NAA15, BNIP3P17, PAICS, XRCC5, NUDT15, ZNF43, PRPF40A, TGIF1, RAD51AP1, APELA, MTF2,
EIF4EP2, LIN28B, HMGB3, JADE1, HAT1, BZW1, MAPK1IP1L, FANCB, ZWILCH, PAFAH1B2, PSMB5, RBBP4, CENPE, ZNF253, ZIC2, FANCL, SET, SLC16A1, NPM1, NUP54, TTK, CSRP2, DPPA4, ZNF850, TEX10,
ZNF649, NUP35, BRCA2, TMEM33, CNMD, SOX11, HHLA1, ZNF814, BEND3, MAD2L1, PPAT, ZNF134, DCLRE1C, CCNB2P1, TRIM71, ZNF681, VASH2, KIF20B, GLMN, VSIG10, BUB1B, VRK1, ERCC6L, GINS1, PARPBP,
SSB, C13orf42, CHEK2, KIF15, CCNB2, WNK3, NKX1-2, CENPK, CSE1L, N4BP2, BUB3, RFC3, LRRCC1, SKA3, JMJD1C, HDAC2, ICE2, CENPU, ZIK1, SALL4, DNTTIP2, FAM117B, ARID2, FDFT1, CTC-359D24.3,
ADNP, ATAD5, KIF23, DCUN1D1, HUNK, KIF18A, TMEM97, CCDC138, ZNF689, MIS18A, GCNT2, FKBP3, ZNF570, GMNN, CCNC, ZNF644, ACTL6A, LRRN1, SHISA2, BUB1, CDCA2, RBPMS2, SALL2, ANP32E, TEX15,
RAD54B, CALM2, TMEM41B, PSMD14, PRDM14, SEMA3A, FNBP1L, GINS2, TRMT10C, PDHB, ANOS1, ZGRF1, GULP1, ZNF883, RP11-844G16.1, THUMPD1, HLA-DPB2, VRTN, HIBCH, HACD3, GJC1, SEMA6A, SBNO1, RP11-255H23.2, UBE2G1,
TRIAP1, CHD7, ABHD17B, CASP3, CDK1, CCNB1, PSAT1, NUSAP1, KLHL23, PDS5B, FBXO5, ILF2, TMEM167A, FIRRM, TMTC3, ZNF483, CPSF3, TMSB15A, PSMA2, UBE2V2, GLB1L3, CDC123, ZNF551, AC005307.3, DNMT3B,
PHAX, SUGT1, SUV39H2, DLGAP5, OTX2, RPL39L, SGO1, RPP30, RBMX, DHX36, CDC25C, LRAT, ZNF721, AGO1, RAN, SRSF7, ECT2, ZIC5, FGF13, RNF138, TLK1, C6orf62, ZNF85, CCNG1, TOPORS,
ZNF876P, LCOR, ZNF486, WDHD1, PLK4, ZNF675, CWC27, ZNF770, DUSP6, C17orf75, WEE1, EEF1E1, CLN8, DPH6, RP11-1070B7.3, CENPF, APOO, BCAS2, CDCA7L, INO80D, PMAIP1, CKAP2, YTHDF2, AZIN1, TMEM170A

Transcription factor: ZNF93 (zinc finger protein 93)
